microRNA set: alpha-1,4-N-acetylgalactosaminyltransferase activity (GO:0035248)
Species: Mus musculus
Database: miEAA, GO Annotations indirect mature

microRNAs (3):
- mmu-miR-24-3p
- mmu-miR-17-5p
- mmu-miR-223-3p
